Organism: Drosophila melanogaster
Source: Alliance of Genome Resources curated wild-type expression

Genes expressed here (1):
- Stat92E (Signal-transducer and activator of transcription protein at 92E): (third instar larval stage, immunohistochemistry) PMID:23499656

Further genes annotated to more specific terms (10):
Ten-m, ac, Mcr, Psn, sd, Tep4, hth, ara, caup, ds

Structure: pleurum
Lateral and ventral integument of an adult external thoracic segment, excluding the sternum.
Identifier: FBbt:00004553
Synonyms: pleura; pleuron
Parent terms: is a region of integument; part of adult external thorax
Child terms with annotated genes: episternum (3); mesothoracic pleurum (10)
